Relations of Homo sapiens EPOR in MSigDB transcription factor motif sets, through Pathway Commons

EPOR has its expression controlled by GATA1; MYOD1; REPIN1; SP1; TFAP4.